# Limb Deformities, Congenital

Organism: Homo sapiens
Source: DisGeNET, curated associations
Class: Congenital Abnormality

Associated genes (17):
- HOXD13 (homeobox D13): score 0.40; CTD; 1 papers
- TP63 (tumor protein p63): score 0.35; CTD; 1 papers
- TBX3 (T-box transcription factor 3): score 0.33; CTD; 1 papers
- SALL1 (spalt like transcription factor 1): score 0.31; CTD; 2 papers
- CACNA1C (calcium voltage-gated channel subunit alpha1 C): score 0.30; CTD; 1 papers
- CHUK (component of inhibitor of nuclear factor kappa B kinase complex): score 0.30; CTD; 4 papers
- COL11A2 (collagen type XI alpha 2 chain): score 0.30; CTD; 1 papers
- HAPLN1 (hyaluronan and proteoglycan link protein 1): score 0.30; CTD; 1 papers
- FGFR2 (fibroblast growth factor receptor 2): score 0.30; CTD; 1 papers
- HOXA11 (homeobox A11): score 0.30; CTD; 1 papers
- HOXD11 (homeobox D11): score 0.30; CTD; 3 papers
- HOXD12 (homeobox D12): score 0.30; CTD; 2 papers
- IRF6 (interferon regulatory factor 6): score 0.30; CTD; 1 papers
- TGFB2 (transforming growth factor beta 2): score 0.30; CTD; 1 papers
- GPC6 (glypican 6): score 0.30; CTD; 1 papers
- SALL4 (spalt like transcription factor 4): score 0.30; CTD; 1 papers
- MIR17HG (miR-17-92a-1 cluster host gene): score 0.30; CTD; 1 papers

UMLS: C0206762
